Lymphopenia
Homo sapiens, Enrichr library DisGeNET

Set type: genes associated with a disease
Resource: https://www.disgenet.org

Genes (136):
ABCC1, ACTB, ADA, ADAMTS3, ADH1B, AK2, ALDH2, APC, ATG5, ATG7, ATM, ATN1, B3GAT1, BCL2L1, BRAF, BTK, CALR, CCBE1, CCL22, CCL28, CD19, CD27, CD28, CD3D, CD3G,
CD53, CD6, CD69, CD81, CDCA7, CDR3, CHD7, CORO1A, CR2, CTPS1, CTSD, CXCR4, DAXX, DNMT3B, DOCK8, EDNRB, EOMES, FAS, FAT4, FCGR3A, FOXJ1, FOXP3, G6PC3, GATA2, GIMAP5,
GIMAP7, GPT, GSTK1, HELLS, HLA-C, HLA-DQB1, HLF, HMGB1, HOXD13, ICOS, IFNAR2, IGF2, IL10, IL15, IL15RA, IL1B, IL2, IL2RA, IL2RG, IL7, IL7R, IMPDH1, IMPDH2, INS, ISG20,
JAK3, MAP3K14, MAP4K4, MBTPS1, MERTK, MS4A1, MSN, MYD88, MYLK, NBN, NFKB1, NFKB2, NLRP2, NUP98, PGM3, PLA2G10, PNP, POTEF, PRF1, PRKCD, RAC2, RAG1, RHOH, RMRP, RNPC3,
SEMA3E, SGPL1, SIRT6, SLCO6A1, SMARCAL1, SOD1, SPHK2, STAT1, STAT3, STAT5A, STAT5B, STK4, TAT, TCN2, TERC, TERT, TFR2, TG, TINF2, TNF, TNFRSF13B, TNFRSF13C, TNFRSF1B, TNFSF12, TNFSF13B,
TPP2, TRBV20OR9-2, TRIM21, TYROBP, UNC119, VAV1, WAS, WIPF1, XCL1, XRCC4, ZBTB24
